Organism: Macaca mulatta
Source: Gene Ontology annotations
Aspect: biological process
Evidence codes: IBA biological aspect of ancestor; IEA electronic annotation

Genes annotated directly (1):
- INPP5J (inositol polyphosphate-5-phosphatase J): involved in, IBA

Genes annotated directly: involved in, IEA (7):
- CDH5 (cadherin 5)
- CLIP3 (CAP-Gly domain containing linker protein 3)
- MAPRE1 (microtubule associated protein RP/EB family member 1)
- SNCA (synuclein alpha)
- STMN2 (stathmin 2)
- TBCD (tubulin folding cofactor D)
- TUBB4A (tubulin beta 4A class IVa)

GO term: negative regulation of microtubule polymerization
Any process that stops, prevents, or reduces the frequency, rate or extent of microtubule polymerization.
Identifier: GO:0031115
Synonyms: down regulation of microtubule polymerization; down-regulation of microtubule polymerization; downregulation of microtubule polymerization
Parent terms: is a negative regulation of microtubule polymerization or depolymerization; is a regulation of microtubule polymerization; is a negative regulation of protein polymerization; is a negative regulation of supramolecular fiber organization
Regulates: negatively regulates microtubule polymerization
